NCI-H292
Homo sapiens, Harmonizome dataset GDSC Cell Line Gene Expression Profiles

Mucoepidermoid human lung carcinoma cell line; established from a black female 32 years old; Morphology: epithelial. (BRENDA Tissue and Enzyme Source Ontology, BTO_0002418)

Set type: cell line
Association: gene-cell line associations by differential expression of gene across cell lines
Measurement: gene expression by microarray

High expression (143):
- BPIFA1 (BPI fold containing family A member 1)
- SERPINB4 (serpin family B member 4)
- BAG1 (BAG cochaperone 1)
- SERPINB3 (serpin family B member 3)
- HCAR3 (hydroxycarboxylic acid receptor 3)
- OLR1 (oxidized low density lipoprotein receptor 1)
- HSPA4L (heat shock protein family A (Hsp70) member 4 like)
- EIF2S3 (eukaryotic translation initiation factor 2 subunit gamma)
- OSBP2 (oxysterol binding protein 2)
- SLC6A7 (solute carrier family 6 member 7)
- KCNC4 (potassium voltage-gated channel subfamily C member 4)
- STOM (stomatin)
- NR4A1 (nuclear receptor subfamily 4 group A member 1)
- DLAT (dihydrolipoamide S-acetyltransferase)
- SDHA (succinate dehydrogenase complex flavoprotein subunit A)
- MPZL2 (myelin protein zero like 2)
- PTP4A1 (protein tyrosine phosphatase 4A1)
- SDHD (succinate dehydrogenase complex subunit D)
- STEAP4 (STEAP4 metalloreductase)
- EPB41L4A (erythrocyte membrane protein band 4.1 like 4A)
- AMPD3 (adenosine monophosphate deaminase 3)
- CCT6B (chaperonin containing TCP1 subunit 6B)
- CCNL1 (cyclin L1)
- SERPINB13 (serpin family B member 13)
- KYNU (kynureninase)
- LXN (latexin)
- SHBG (sex hormone binding globulin)
- MR1 (major histocompatibility complex, class I-related)
- PDCD6 (programmed cell death 6)
- KIAA1614 (KIAA1614)
- FOS (Fos proto-oncogene, AP-1 transcription factor subunit)
- ALDH7A1 (aldehyde dehydrogenase 7 family member A1)
- NNT (nicotinamide nucleotide transhydrogenase)
- MAP3K15 (mitogen-activated protein kinase kinase kinase 15)
- MAK (male germ cell associated kinase)
- PPP2R1B (protein phosphatase 2 scaffold subunit Abeta)
- COQ2 (coenzyme Q2, polyprenyltransferase)
- RIC3 (RIC3 acetylcholine receptor chaperone)
- EPPIN (epididymal peptidase inhibitor)
- DDB1 (damage specific DNA binding protein 1)
- MTHFS (methenyltetrahydrofolate synthetase)
- HADHB (hydroxyacyl-CoA dehydrogenase trifunctional multienzyme complex subunit beta)
- SUCLA2 (succinate-CoA ligase ADP-forming subunit beta)
- DHRS12 (dehydrogenase/reductase 12)
- IRX4 (iroquois homeobox 4)
- NR4A2 (nuclear receptor subfamily 4 group A member 2)
- OR10C1 (olfactory receptor family 10 subfamily C member 1)
- SLC6A14 (solute carrier family 6 member 14)
- COQ9 (coenzyme Q9)
- SCTR (secretin receptor)
- GSTK1 (glutathione S-transferase kappa 1)
- DTWD1 (DTW motif tRNA-uridine aminocarboxypropyltransferase 1)
- CCDC51 (coiled-coil domain containing 51)
- ZDHHC13 (zDHHC palmitoyltransferase 13)
- CHMP1B (charged multivesicular body protein 1B)
- OXNAD1 (oxidoreductase NAD binding domain containing 1)
- ASCC3 (activating signal cointegrator 1 complex subunit 3)
- IGLC1 (immunoglobulin lambda constant 1)
- FEZ1 (fasciculation and elongation protein zeta 1)
- AVPI1 (arginine vasopressin induced 1)
- PSTPIP2 (proline-serine-threonine phosphatase interacting protein 2)
- CTNND1 (catenin delta 1)
- SLC41A3 (solute carrier family 41 member 3)
- PPARGC1A (PPARG coactivator 1 alpha)
- RNF19A (ring finger protein 19A, RBR E3 ubiquitin protein ligase)
- SLC7A5 (solute carrier family 7 member 5)
- SLC25A12 (solute carrier family 25 member 12)
- SIK1 (salt inducible kinase 1)
- RARRES1 (retinoic acid receptor responder 1)
- NIPAL2 (NIPA like domain containing 2)
- PLD1 (phospholipase D1)
- CFB (complement factor B)
- ALOX15 (arachidonate 15-lipoxygenase)
- AKTIP (AKT interacting protein)
- DENND2B (DENN domain containing 2B)
- NFKB2 (nuclear factor kappa B subunit 2)
- INHA (inhibin subunit alpha)
- NFKB1 (nuclear factor kappa B subunit 1)
- DKK4 (dickkopf Wnt signaling pathway inhibitor 4)
- FEM1B (fem-1 homolog B)
- SERPINF2 (serpin family F member 2)
- GLE1 (GLE1 RNA export mediator)
- CDH5 (cadherin 5)
- TNS4 (tensin 4)
- MOCS3 (molybdenum cofactor synthesis 3)
- PNMA3 (PNMA family member 3)
- ADCYAP1R1 (ADCYAP receptor type I)
- NIPSNAP2 (nipsnap homolog 2)
- FMO2 (flavin containing dimethylaniline monoxygenase 2)
- OSMR (oncostatin M receptor)
- UPK3B (uroplakin 3B)
- ZFP36 (ZFP36 zinc finger CCCH-type)
- ATF3 (activating transcription factor 3)
- OTUD4 (OTU deubiquitinase 4)
- OTC (ornithine transcarbamylase)
- NCK1 (NCK adaptor protein 1)
- F13B (coagulation factor XIII B chain)
- TMLHE (trimethyllysine hydroxylase, epsilon)
- EFNA1 (ephrin A1)
- GML (glycosylphosphatidylinositol anchored molecule like)
- SDHAP1 (SDHA pseudogene 1)
- DLD (dihydrolipoamide dehydrogenase)
- SCPEP1 (serine carboxypeptidase 1)
- COL4A6 (collagen type IV alpha 6 chain)
- SNCAIP (synuclein alpha interacting protein)
- IRF6 (interferon regulatory factor 6)
- IDH3A (isocitrate dehydrogenase (NAD(+)) 3 catalytic subunit alpha)
- IFITM3 (interferon induced transmembrane protein 3)
- IFITM2 (interferon induced transmembrane protein 2)
- P2RY14 (purinergic receptor P2Y14)
- CASP1 (caspase 1)
- MEAK7 (MTOR associated protein MEAK7)
- FOXE3 (forkhead box E3)
- GM2A (ganglioside GM2 activator)
- CTRC (chymotrypsin C)
- PCSK1 (proprotein convertase subtilisin/kexin type 1)
- SLC3A2 (solute carrier family 3 member 2)
- SLC1A3 (solute carrier family 1 member 3)
- RBM7 (RNA binding motif protein 7)
- FBXO3 (F-box protein 3)
- OSBPL3 (oxysterol binding protein like 3)
- PTGS2 (prostaglandin-endoperoxide synthase 2)
- FZD6 (frizzled class receptor 6)
- SLCO1C1 (solute carrier organic anion transporter family member 1C1)
- ASB9 (ankyrin repeat and SOCS box containing 9)
- ZDHHC4 (zDHHC palmitoyltransferase 4)
- TSPAN1 (tetraspanin 1)
- MYCT1 (MYC target 1)
- MTARC2 (mitochondrial amidoxime reducing component 2)
- ESRRA (estrogen related receptor alpha)
- COL4A5 (collagen type IV alpha 5 chain)
- BBOX1 (gamma-butyrobetaine hydroxylase 1)
- CHM (CHM Rab escort protein)
- GYPB (glycophorin B (MNS blood group))
- OXA1L (OXA1L mitochondrial inner membrane insertase)
- HTR6 (5-hydroxytryptamine receptor 6)
- RPP14 (ribonuclease P/MRP subunit p14)
- RNF185 (ring finger protein 185)
- GMPR2 (guanosine monophosphate reductase 2)
- SRGAP3 (SLIT-ROBO Rho GTPase activating protein 3)
- HAL (histidine ammonia-lyase)
- DECR1 (2,4-dienoyl-CoA reductase 1)
- TNP1 (transition protein 1)

Low expression (160):
SPEN, THAP7, CSNK2A1, RAB3IL1, SOX12, ATP13A2, CHRNB3, LIN7B, H2AC17, PPM1F, NUDC, ACF, NXT1, SCNM1, DGCR11, CDKAL1, SNRPD3, RRP9, NOC4L, PANK2, SNRPF, NUP188, JPH3, VPS16, PMM1,
MRPL52, TBC1D17, SMTN, MAST3, UBR4, B4GALT3, GTPBP1, EXOSC10, GNB1, CMKLR2, CDKN2D, VPS72, NOP56, ANXA6, NUP50, TULP3, RHBDD3, DISC1, RUBCN, SF3A1, NSFL1C, ACLY, NAA10, GTF3C5, MSTO1,
NF2, SH3BGRL3, SEC14L1, NOC2L, GPC5, SPAG8, USP20, POLG, AMPD2, STX1A, GDI1, PTPRA, AOC2, PSMF1, PACSIN2, STX12, APOLD1, LIN37, NADK, CENPM, CRYBB2, DOLPP1, LMF2, CYSLTR1, IFI6,
SARS2, TTLL1, DAPK3, PIP4K2A, HIC2, PI4KA, CAPZB, MIER2, OTUD3, NOL9, LZTR1, RGS5, CRELD2, TMEM160, DMRT1, SNRPB2, HIPK2, ZBTB40, COL8A2, TSC22D2, NEFL, ZDHHC18, TUBB2A, ECE1, LINC00339,
LAT2, KPNB1, SH3GL1, FAM234B, GALK1, GPATCH2, THOC5, TMCC2, SDF4, SSTR2, TOP3B, FLAD1, DCAF4, BAMBI, ID2, ZBTB17, SBF1, MERTK, FOLH1, USF2, SMARCB1, MYBPC2, IMPDH1, FOXN2, IDH3B,
MCRS1, MARS1, PTTG3P, NXPH4, SART1, STMN1, TNP2, FBXO22, SCG5, PILRA, DNAH3, TSSK2, MACO1, ALB, H2AC18, CAPN10, POMT1, ATG4B, DNAJC11, TMOD1, NTAN1, CEP104, ATP13A1, EIF4EBP1, B4GALNT1,
RAB36, ALAS1, P2RY4, CRKL, JPT1, PEX14, POLDIP3, TUBB2B, PLCB4, TXNL4B
